PD233296
Homo sapiens, Probes & Drugs

Targets (5):
- MEN1 (menin 1): biochemical pActivity 4.78
- L3MBTL1 (L3MBTL histone methyl-lysine binding protein 1): biochemical pActivity 6.15
- RORC (RAR related orphan receptor C): biochemical pActivity 5.65
- KMT2A (lysine methyltransferase 2A): biochemical pActivity 4.78
- MAPT (microtubule associated protein tau): biochemical pActivity 5.72
